A7r5_cell
Homo sapiens, Enrichr library Jensen TISSUES

Set type: genes or proteins expressed in a tissue or cell type
Resource: http://tissues.jensenlab.org/

Genes (19):
KCNQ4, CACNA1C, GJA1, NOX1, UCN, CTTN, KCNQ5, GJA5, AFAP1L1, PGM5, TAGLN, TRPC6, ITPR3, UCN3, TRPC4, ITPR1, EDN1, TRPC5, GDPD4
